Poncet-Spiegler's cylindroma
Homo sapiens, Enrichr library Rare Diseases GeneRIF Gene Lists

Set type: genes associated with a disease
Resource: https://www.ncbi.nlm.nih.gov/gene/about-generif

Genes (236):
PLIN1, BDNF, PXN, FHIT, ID1, SOD2, EPHA2, DNMT1, NOTCH4, CD44, NGF, PLAUR, SMARCA4, BNIP3, HMGA2, NPM1, CCN5, MUC2, ILK, FGF2, HCN2, AQP1, MAGEA3, ITGB1, ADAM9,
LGALS3, BCL2, PIK3CA, MACC1, SRPK2, LAMP2, AKR1B10, GMNN, ASIC1, SOX4, PIN1, PPM1D, CA6, STAG2, NRP2, SCGB2A2, ADAM10, TPX2, DEFA4, PGR, TERT, SOX2, MYBL1, NTRK1, ENG,
THBS2, PTP4A3, MCM3, COL4A5, ALDH1A1, MDM2, ITGB4, PDCD4, CDH1, EPCAM, EGFR, GJA1, KRAS, KRT5, MIR17HG, RIOX2, CCN1, MIR320A, BSG, MCAM, MIR181A1, MYB, CCR7, MAP1LC3A, FGFR1,
EREG, HDAC6, ANO1, SNAI2, NTRK2, ESR2, TGFBR3, KEAP1, PLAG1, KRT72, MAML2, TLR7, AKT1, DDX23, SPN, MMP2, CXCR4, PTEN, BMI1, NUMB, RPL39L, MKI67, TP53, CTNNB1, TSC22D1,
SKP2, MAPK1, FZD2, TOP2A, MIR21, KLK8, MET, SFN, TMPRSS4, MUC1, TWIST1, KRT15, PRKCD, ATM, GPX1, CDH4, STAT3, EZR, PAX8, ITGB3, ZEB2, AQP5, BTBD7, BECN1, ERBB2,
PDPN, HIF1A, LEF1, WNT3A, SERPINB5, DEFA1, SDC1, NKX2-1, MTUS1, SOX10, BRCA2, KRT7, MME, RASSF1, ESR1, IGF2BP3, VEGFA, NFKB1, AQP3, NOTCH2, MAPK3, RUNX3, MCM2, SKA1, TWIST2,
MMP9, SP1, TNFSF10, TBX1, VEGFC, NNMT, PPP2R2B, MIR222, NTRK3, NFIB, ATG5, SBSN, COL4A1, KLK14, SPHK1, L1CAM, SLC7A5, TLR5, TXN, PTCH1, PLAU, DEFA3, USP22, MAPK14, NCAM1,
ABCG2, VEGFD, CCND1, AR, CDH12, PA2G4, DEFB1, ALCAM, BUB1, HMMR, GATA3, MTOR, TP63, PCNA, CDKN2A, SMARCE1, XAGE1A, CTNNBIP1, CAV1, NOTCH1, LYZ, MMP7, HRAS, EN1, REG4,
HOXB7, NES, MIR144, MIF, CYLD, SNAI1, MMP15, KRT20, SMR3A, CRTC1, NOS2, WWOX, BRCA1, DNMT3A, KIT, HOXB9, NAPSA, KRT14, KLK10, BSND, PROM1, EFNA1, HSPA5, CTSD, PTK2,
TBXT, VIM, KLK13, DNMT3B, WIF1, RELA, MIR155, EPAS1, PIM1, BIRC5, NTF3
